glis3
Homo sapiens, Harmonizome dataset GeneRIF Biological Term Annotations

GLIS family zinc finger 3. This gene is a member of the GLI-similar zinc finger protein family and encodes a nuclear protein with five C2H2-type zinc finger domains. This protein functions as both a repressor and activator of transcription and is specifically involved in the development of pancreatic beta cells, the thyroid, eye, liver and kidney. Mutations in this gene have been associated with neonatal diabetes and congenital hypothyroidism (NDH). Alternatively spliced variants that encode different protein isoforms have been described but the full-length nature of only two have been determined. [provided by RefSeq, Jul 2008] (NCBI Entrez Gene Database, 169792)

Set type: biological term
Association: gene-biological term associations from literature-supported statements describing functions of genes
Measurement: association by literature curation

Genes (6):
ADCY5, MTNR1B, BCL2L11, G6PC2, GLIS3, SUFU
